Organism: Mus musculus
Source: Gene Ontology annotations
Aspect: biological process
Evidence codes: IEA electronic annotation; IMP mutant phenotype; ISO sequence orthology

Genes annotated directly (8):
- Cd209e (CD209e antigen): involved in, ISO
- Cd209a (CD209a antigen): involved in, ISO
- Kpna6 (karyopherin subunit alpha 6): acts upstream of or within, IMP (occurs in lung) PMID:28189564; ISO PMID:28189564
- Clec4g (C-type lectin domain family 4, member g): involved in, IEA; ISO
- Axl (AXL receptor tyrosine kinase): involved in, IEA; ISO
- Kpna2 (karyopherin subunit alpha 2): acts upstream of or within, IMP PMID:28189564; ISO PMID:28189564 | involved in, IEA
- Tyro3 (TYRO3 protein tyrosine kinase 3): involved in, IEA; ISO
- Cd209c (CD209c antigen): involved in, ISO

Further genes annotated to more specific terms (16):
Bsg, Cd4, Cd74, Fmr1, Furin, Hmgb1, Lgals1, P4hb, Smpd1, Tmprss2, Tmprss4, Trim11, Trim38, Tsg101, Vps37b, Vps4a

GO term: positive regulation of viral life cycle
Any process that activates or increases the frequency, rate or extent of viral life cycle.
Identifier: GO:1903902
Synonyms: up regulation of viral life cycle; up-regulation of viral life cycle; upregulation of viral life cycle
Parent terms: is a positive regulation of viral process; is a regulation of viral life cycle
Regulates: positively regulates viral life cycle
Child terms with annotated genes: positive regulation of viral entry into host cell (12); positive regulation of intracellular transport of viral material (1); positive regulation of viral budding via host ESCRT complex (3)
